Cataract total congenital
Homo sapiens, Enrichr library Rare Diseases GeneRIF Gene Lists

Set type: genes associated with a disease
Resource: https://www.ncbi.nlm.nih.gov/gene/about-generif

Genes (21):
- CLPB (ClpB family mitochondrial disaggregase)
- CRYAA (crystallin alpha A)
- MIR184 (microRNA 184)
- CRYGD (crystallin gamma D)
- CRYBB2 (crystallin beta B2)
- KCNJ13 (potassium inwardly rectifying channel subfamily J member 13)
- CRYAB (crystallin alpha B)
- MIP (major intrinsic protein of lens fiber)
- FTL (ferritin light chain)
- MYH9 (myosin heavy chain 9)
- ARID1B (AT-rich interaction domain 1B)
- CRYGC (crystallin gamma C)
- LIM2 (lens intrinsic membrane protein 2)
- CYP4V2 (cytochrome P450 family 4 subfamily V member 2)
- GJA8 (gap junction protein alpha 8)
- PAX6 (paired box 6)
- HSF4 (heat shock transcription factor 4)
- GJA3 (gap junction protein alpha 3)
- EPHA2 (EPH receptor A2)
- AGK (acylglycerol kinase)
- GALK1 (galactokinase 1)
